# USF1

Organism: Homo sapiens
Source: miEAA, NPInter mature

microRNAs (45):
- hsa-miR-4279
- hsa-miR-339-5p
- hsa-miR-193b-3p
- hsa-miR-632
- hsa-miR-186-3p
- hsa-miR-200b-3p
- hsa-miR-4319
- hsa-miR-877-3p
- hsa-miR-4288
- hsa-miR-4313
- hsa-miR-764
- hsa-miR-590-3p
- hsa-miR-34a-3p
- hsa-miR-548b-3p
- hsa-miR-34c-5p
- hsa-miR-302a-3p
- hsa-miR-449b-3p
- hsa-miR-7-2-3p
- hsa-miR-100-3p
- hsa-miR-125b-1-3p
- hsa-miR-4287
- hsa-miR-149-3p
- hsa-miR-296-3p
- hsa-miR-4326
- hsa-miR-3121-3p
- hsa-miR-153-3p
- hsa-miR-449a
- hsa-miR-2117
- hsa-miR-4252
- hsa-miR-525-3p
- hsa-miR-578
- hsa-miR-593-3p
- hsa-miR-581
- hsa-miR-4273
- hsa-miR-3153
- hsa-miR-548s
- hsa-miR-654-3p
- hsa-miR-125a-3p
- hsa-miR-3133
- hsa-miR-4311
- hsa-miR-200a-3p
- hsa-miR-93-3p
- hsa-miR-1226-3p
- hsa-miR-520a-3p
- hsa-miR-193a-3p
